Organism: Homo sapiens
Source: miEAA, NPInter mature

microRNAs (15):
hsa-miR-302a-3p, hsa-miR-520d-5p, hsa-miR-192-3p, hsa-miR-31-5p, hsa-miR-373-3p, hsa-miR-20b-3p, hsa-miR-520e-3p, hsa-miR-372-3p, hsa-miR-520b-3p, hsa-miR-302b-3p, hsa-miR-520c-3p, hsa-miR-302d-3p, hsa-miR-520a-5p, hsa-miR-302e, hsa-miR-215-5p

microRNA set: NONHSAG015355
